Organism: Caenorhabditis elegans
Source: Gene Ontology annotations
Aspect: biological process
Evidence codes: IEA electronic annotation; ISS sequence or structural similarity

Genes annotated directly (2):
- snrp-40.1 (U5 small nuclear ribonucleoprotein 40 kDa protein): involved in, IEA
- dbr-1 (Lariat debranching enzyme): involved in, ISS

Further genes annotated to more specific terms (163):
sfa-1, ddx-17, T12A2.21, casc-3, rbm-5, rnp-3, sup-12, yju-2, Y54G2A.13, mina-1, snu-13, smu-2, mog-3, rbm-17, spk-1, sls-2.5, rsp-4, D1007.4, xol-1, ncbp-1, hel-1, etr-1, Y54G2A.12, prp-40, T23G11.4,
tofu-2, snr-3, ubl-5, luc-7L, prp-17, rbm-42, Y108G3AL.2, snrp-3, sftb-1, hrpa-1, rnp-6, teg-4, syf-2, sls-2.1, wdr-83, rnp-5, prp-19, rnp-7, sls-2.4, eftu-2, sls-2.7, F28C1.1, C24H11.5, rsp-3, syf-1,
prp-8, ZK1307.9, pmlr-1, F36H12.65, syf-3, luc-7L3, sls-2.6, smi-1, sls-2.15, ptb-1, snu-23, ctnb-1, sluh-7, prp-6, mog-2, swp-1, sap-49, usp-39, snr-2, lsm-5, nova-1, stip-1, ddx-23, ddx-46, prp-9,
prp-39, F10B5.2, sftb-2, lsm-4, rsp-2, snr-4, rnp-2, rsp-5, let-858, prp-31, smu-1, teg-1, tofu-7, sls-2.13, sqd-1, sacy-1, ncbp-2, snr-1, rbmx-2, sls-2.10, cwc-15, lsm-6, isy-1, R05D3.8, uaf-1,
gkow-1, phf-5, rnf-113, zfr-1, lsm-7, mfap-1, rsp-1, dib-1, cacn-1, F10E9.5, cus-2, hrpu-1, prp-3, cwf-19L2, sls-2.11, lsm-8, prp-18, snrp-200, uaf-2, mog-5, cdc-5L, ccdc-12, prp-4, plrg-1, pqbp-1.1,
snu-66, sls-2.3, wbp-4, snr-5, F40F8.11, unc-75, snr-7, pgl-1, sls-2.14, lsm-3, sde-2, emb-4, prpf-4, prp-38, mog-7, rsp-6, F33D11.10, bcas-2, cyn-12, rsp-7, F07D3.3, bud-13, repo-1, gut-2, fox-1,
eif-4A3, snr-6, B0205.15, cwf-19L1, bud-31, mel-46, sls-2.16, skp-1, rsp-8, mett-10, mog-1, dnj-22, Y119D3B.12

GO term: RNA splicing, via transesterification reactions
Splicing of RNA via a series of two transesterification reactions.
Identifier: GO:0000375
Parent terms: is a RNA splicing
Child terms with annotated genes: RNA splicing, via transesterification reactions with bulged adenosine as nucleophile (164)
